Organism: Homo sapiens
Source: Enrichr library lncHUB lncRNA Co-Expression
Set type: genes whose expression correlates most with the named gene across public RNA-seq samples
Resource: https://amp.pharm.mssm.edu/lnchub/

Genes (100):
ACYP2, ADCY2, ADCY8, ADGRB3, APBA2, APC2, ASB3, ASTN1, B3GAT1, BACE1, CACNG7, CADM4, CASTOR3P, CDH20, CLCN6, CLIP3, CNRIP1, CRTC1, CTNND2, DCLK2, DDX25, DNAJC18, DPP6, FAM168A, FMN2,
FYN, GDI1, GNAO1, GPM6A, GPM6B, GPR173, GPRC5B, GRIK4, GRIK5, HEPACAM, HEPN1, IL17D, IQCK, JAM2, KCNN3, KIF1B, LHFPL4, LIX1, LRRC4B, MAPK8IP1, MIR9-1HG, MTSS2, NAP1L3, NCAM1, NDRG2,
NKAIN4, NLGN2, NOVA2, PCDHGA1, PCDHGA10, PCDHGA11, PCDHGA12, PCDHGA2, PCDHGA3, PCDHGA4, PCDHGA5, PCDHGA6, PCDHGA7, PCDHGA8, PCDHGA9, PCDHGB1, PCDHGB2, PCDHGB3, PCDHGB4, PCDHGB5, PCDHGB6, PCDHGB7, PCDHGC4, PCDHGC5, PEA15,
PIANP, PNMA1, POU6F1, PPP2R2B, PTPRA, PURG, QKI, RAB41, RFTN2, SALL2, SERP2, SHISA7, SMARCD3, SRGAP3, SYNDIG1, SYT11, THRA, TSC22D4, TSPYL4, TTYH1, ZCCHC18, ZNF425, ZNF835, ZNF843, ZNF853

Gene list: LINC00407
